Organism: Homo sapiens
Source: Harmonizome dataset TISSUES Text-mining Tissue Protein Expression Evidence Scores
Set type: tissue
Association: protein-tissue associations from automated text-mining of biomedical literature
Measurement: association by text-mining

Genes (135):
NCKAP1 GUSB MYB TERF1 TBL3 MKS1 TMEM216 TUBA3D ARPC2 TUBA3C HPGDS FAR1 AKNA DUSP11 ZNF335 SS18L1 ZNF346 GGPS1 FDPS HMGA1 TBCD RPL21 CASD1 CYFIP1 CILK1
CHORDC1 MATK RAB23 PMVK EIF3E PCK2 FZR1 EMX1 ERH SPEG RPS16 MNX1 NLRX1 DGAT2L6 ABCC11 LINS1 TUBA1C FDFT1 ELOVL5 AGPS ITCH PRODH CYP20A1 LEFTY1 ACTR2
TNP1 FRMD6 KLHL27 CDK8 RNASET2 GNPDA1 LGALS4 UST FASN SCRT1 HIP1 NDUFAB1 TNP2 DECR1 PCTP PLA2G2D BFSP2 PCK1 CYTL1 VPS72 DDX46 LEFTY2 EFEMP1 FBL MGAM
ACSS2 FBLN2 NOTUM LIM2 SDHAF2 HMGCR MVK COL4A1 ADH4 TARS1 FBLL1 GALK1 LRBA DUT SST EP300 UGP2 CDK7 ADH1B TRIAP1 ME3 COASY CA8 ARG2 DVL1
MT2A CAT TUBA1A NONO CDK9 MAP4 FOXD3 DAND5 PTGS1 UBE3A UBA52 ATN1 WDFY2 TGFBI UBE2S CRK EN1 EEF1A1P6 CCN2 FOXL2 FKBP1A DLX5 CYCS TYR LYZ
ARPC3 OGT AMD1 MYLK EEF1A1 SCD SERPINA6 POR LGALS1 TXN

Gene set: trichome
A filamentous outgrowth; especially: an epidermal hair structure on a plant. (BRENDA Tissue and Enzyme Source Ontology, BTO_0001395)
